Organism: Rattus norvegicus
Source: miEAA, GO Annotations indirect mature

microRNAs (6):
- rno-miR-29a-3p
- rno-miR-1-3p
- rno-miR-182
- rno-miR-29b-3p
- rno-miR-203a-3p
- rno-miR-150-5p

microRNA set: epithelial cell maturation (GO:0002070)
